Disease: Diabetes Mellitus, New-Onset after Transplantation
Species: Rattus norvegicus
Database: Rat Genome Database disease ontology annotations
Description: A serious and common complication following solid organ transplantation. It is similar to type 2 diabetes mellitus, in that its pathophysiology involves insulin resistance.
Identifier: DOID:9005290
Synonyms: new-onset diabetes after transplantation; NODAT; post-transplant diabetes mellitus; posttransplant diabetes mellitus; PTDM
Parent terms: is a diabetes mellitus
Evidence codes: ISO sequence orthology

Genes annotated directly (1):
- Mtor (mechanistic target of rapamycin kinase): ISO PMID:22645144
